Gene set: PMC3708584 F3
Species: Homo sapiens
Database: Enrichr library PFOCR Pathways 2023
Study: PMC3708584
Set type: genes read from a pathway figure of a published paper
Resource: https://pfocr.wikipathways.org/

Genes (15):
- GSC (goosecoid homeobox)
- PDK1 (pyruvate dehydrogenase kinase 1)
- MTOR (mechanistic target of rapamycin kinase)
- PITX2 (paired like homeodomain 2)
- ERBB2 (erb-b2 receptor tyrosine kinase 2)
- ERBB4 (erb-b2 receptor tyrosine kinase 4)
- HBEGF (heparin binding EGF like growth factor)
- NRG4 (neuregulin 4)
- GRB2 (growth factor receptor bound protein 2)
- NRG3 (neuregulin 3)
- BTC (betacellulin)
- EGF (epidermal growth factor)
- JUN (Jun proto-oncogene, AP-1 transcription factor subunit)
- SMAD7 (SMAD family member 7)
- NODAL (nodal growth differentiation factor)
